NEK9-related lethal skeletal dysplasia ORPHA:464366
Homo sapiens, Enrichr library Orphanet Augmented 2021

Set type: genes associated with a disease
Resource: http://www.orphadata.org/

Genes (101):
- ACAD10 (acyl-CoA dehydrogenase family member 10)
- ACAD11 (acyl-CoA dehydrogenase family member 11)
- ACIN1 (apoptotic chromatin condensation inducer 1)
- ADD1 (adducin 1)
- AGPS (alkylglycerone phosphate synthase)
- AHSA2P (activator of HSP90 ATPase homolog 2, pseudogene)
- ANKFY1 (ankyrin repeat and FYVE domain containing 1)
- ATG2B (autophagy related 2B)
- ATM (ATM serine/threonine kinase)
- C1RL (complement C1r subcomponent like)
- CCNL2 (cyclin L2)
- CTDSP2 (CTD small phosphatase 2)
- DCAF8 (DDB1 and CUL4 associated factor 8)
- DDI2 (DDI proteasomal shuttling factor 2)
- DDX17 (DEAD-box helicase 17)
- DGLUCY (D-glutamate cyclase)
- DLST (dihydrolipoamide S-succinyltransferase)
- DNHD1 (dynein heavy chain domain 1)
- ENTPD4 (ectonucleoside triphosphate diphosphohydrolase 4)
- EZH1 (enhancer of zeste 1 polycomb repressive complex 2 subunit)
- FBXW2 (F-box and WD repeat domain containing 2)
- FYCO1 (FYVE and coiled-coil domain autophagy adaptor 1)
- GOLGA8B (golgin A8 family member B)
- GOLGA8N (golgin A8 family member N)
- GPATCH8 (G-patch domain containing 8)
- H6PD (hexose-6-phosphate dehydrogenase/glucose 1-dehydrogenase)
- HEMK1 (HemK methyltransferase 1, mitochondrial release factors N(5)-glutamine)
- HNRNPUL2 (heterogeneous nuclear ribonucleoprotein U like 2)
- HP1BP3 (heterochromatin protein 1 binding protein 3)
- IKBKB (inhibitor of nuclear factor kappa B kinase subunit beta)
- IL11RA (interleukin 11 receptor subunit alpha)
- INTS3 (integrator complex subunit 3)
- IPO8 (importin 8)
- KANSL1 (KAT8 regulatory NSL complex subunit 1)
- KANSL3 (KAT8 regulatory NSL complex subunit 3)
- KHNYN (KH and NYN domain containing)
- KLF13 (KLF transcription factor 13)
- KLHL3 (kelch like family member 3)
- LENG8 (leukocyte receptor cluster member 8)
- LIX1L (limb and CNS expressed 1 like)
- MARF1 (meiosis regulator and mRNA stability factor 1)
- MAU2 (MAU2 sister chromatid cohesion factor)
- MCM3AP (minichromosome maintenance complex component 3 associated protein)
- MLLT6 (MLLT6, PHD finger containing)
- MSL1 (MSL complex subunit 1)
- MTR (5-methyltetrahydrofolate-homocysteine methyltransferase)
- NBR1 (NBR1 autophagy cargo receptor)
- NCBP3 (nuclear cap binding subunit 3)
- NEK9 (NIMA related kinase 9)
- NISCH (nischarin)
- NKTR (natural killer cell triggering receptor)
- NR2C2 (nuclear receptor subfamily 2 group C member 2)
- OGT (O-linked N-acetylglucosamine (GlcNAc) transferase)
- PAN2 (poly(A) specific ribonuclease subunit PAN2)
- PDPR (pyruvate dehydrogenase phosphatase regulatory subunit)
- PHKA2 (phosphorylase kinase regulatory subunit alpha 2)
- PIP4K2B (phosphatidylinositol-5-phosphate 4-kinase type 2 beta)
- RBM26 (RNA binding motif protein 26)
- RBM5 (RNA binding motif protein 5)
- RBM6 (RNA binding motif protein 6)
- SEC31B (SEC31 homolog B, COPII component)
- SIK2 (salt inducible kinase 2)
- SLC35E2B (solute carrier family 35 member E2B)
- SNX1 (sorting nexin 1)
- SON (SON DNA and RNA binding protein)
- SPG11 (SPG11 vesicle trafficking associated, spatacsin)
- SRRM2 (serine/arginine repetitive matrix 2)
- SRSF11 (serine and arginine rich splicing factor 11)
- SRSF5 (serine and arginine rich splicing factor 5)
- STARD9 (StAR related lipid transfer domain containing 9)
- STIM1 (stromal interaction molecule 1)
- SUGP2 (SURP and G-patch domain containing 2)
- SYNRG (synergin gamma)
- SZT2 (SZT2 subunit of KICSTOR complex)
- TAF1 (TATA-box binding protein associated factor 1)
- TAF15 (TATA-box binding protein associated factor 15)
- TARBP1 (tRNA guanosine 2 -O-methyltransferase TARBP1)
- TBC1D2B (TBC1 domain family member 2B)
- TFCP2 (transcription factor CP2)
- TLN1 (talin 1)
- TRIM66 (tripartite motif containing 66)
- TTLL3 (tubulin tyrosine ligase like 3)
- TUBGCP6 (tubulin gamma complex component 6)
- TUT4 (terminal uridylyl transferase 4)
- UHRF2 (ubiquitin like with PHD and ring finger domains 2)
- USP24 (ubiquitin specific peptidase 24)
- VPS39 (VPS39 subunit of HOPS complex)
- WDR11 (WD repeat domain 11)
- WDR26 (WD repeat domain 26)
- WDR82 (WD repeat domain 82)
- WDTC1 (WD and tetratricopeptide repeats 1)
- WNK1 (WNK lysine deficient protein kinase 1)
- ZBTB40 (zinc finger and BTB domain containing 40)
- ZKSCAN8 (zinc finger with KRAB and SCAN domains 8)
- ZNF175 (zinc finger protein 175)
- ZNF266 (zinc finger protein 266)
- ZNF318 (zinc finger protein 318)
- ZNF655 (zinc finger protein 655)
- ZNF740 (zinc finger protein 740)
- ZNF862 (zinc finger protein 862)
- ZZEF1 (zinc finger ZZ-type and EF-hand domain containing 1)
